Pathway: SUMOylation of transcription factors
Species: Rattus norvegicus
Database: Reactome, Enrichment Map gene sets
Identifier: 10186257
Note: members projected from human orthologs

Genes (15):
- Tp53bp1 (tumor protein p53 binding protein 1)
- Pias2 (protein inhibitor of activated STAT, 2)
- Pias4 (protein inhibitor of activated STAT, 4)
- Mitf (melanocyte inducing transcription factor)
- Foxl2 (forkhead box L2)
- Pias1 (protein inhibitor of activated STAT, 1)
- Hic1 (HIC ZBTB transcriptional repressor 1)
- Sumo3 (small ubiquitin-like modifier 3)
- Ube2i (ubiquitin-conjugating enzyme E2I)
- Sumo1 (small ubiquitin-like modifier 1)
- Pias3 (protein inhibitor of activated STAT, 3)
- Sumo2 (small ubiquitin-like modifier 2)
- Mta1 (metastasis associated 1)
- Tfap2c (transcription factor AP-2 gamma)
- Sp3 (Sp3 transcription factor)
